Disease: polycystic liver disease 2
Species: Saccharomyces cerevisiae S288C
Database: Alliance of Genome Resources disease annotations
Description: A liver disease characterized by the presence of multiple liver cysts resulting from structural changes in the biliary tree during development that has material basis in heterozygous mutation in the SEC63 gene on chromosome 6q21.
Identifier: DOID:0060975
Synonyms: PCLD2; polycystic liver disease 2 with or without kidney cysts; SEC63-RELATED CONDITION
Parent terms: is a polycystic liver disease
Evidence codes: IEA electronic annotation

Associated genes (1):
- SEC63 (protein-transporting protein SEC63): implicated via orthology, IEA based on SEC63 (Hsa)
